Organism: Homo sapiens
Source: miEAA, NPInter precursor

microRNAs (3):
hsa-mir-107, hsa-mir-150, hsa-mir-6838

microRNA set: NONHSAG001036
